Periapical Diseases
Rattus norvegicus, Rat Genome Database disease ontology annotations

Diseases of the PERIAPICAL TISSUE surrounding the root of the tooth, which is distinguished from DENTAL PULP DISEASES inside the TOOTH ROOT.

Identifier: DOID:9002699
Synonyms: disease of periapical tissue; Periapical Disease; periapical tissue condition; periapical tissue disease; periapical tissue disorder
Parent terms: is a periodontal disease; is a Jaw Diseases
Child terms with annotated genes: periapical periodontitis (11); Radicular Cyst (1)
Evidence codes: IEP expression pattern; ISO sequence orthology

Genes annotated directly (4):
- Ccr2 (C-C motif chemokine receptor 2): ISO PMID:20113782
- Tnfrsf11b (TNF receptor superfamily member 11B): IEP PMID:21793936
- Cx3cl1 (C-X3-C motif chemokine ligand 1): IEP PMID:23829599
- Pdgfb (platelet derived growth factor subunit B): IEP PMID:17509411

Further genes annotated to more specific terms (9):
Ccl2, Ccl7, Ccr3, Ciita, Cxcr2, Elane, Fgf2, Il17a, Tbx21
